Organism: Saccharomyces cerevisiae S288C
Source: Gene Ontology annotations
Aspect: biological process
Evidence codes: IEA electronic annotation; IMP mutant phenotype

Genes annotated directly (3):
- RRI1 (COP9 signalosome catalytic subunit RRI1): involved in, IMP PMID:24164706
- UPC2 (Upc2p): involved in, IMP PMID:11533229; IMP PMID:16055745; IEA
- ECM22 (Ecm22p): involved in, IMP PMID:11533229; IMP PMID:16055745; IEA

GO term: positive regulation of ergosterol biosynthetic process
Any process that activates or increases the frequency, rate or extent of the chemical reactions and pathways resulting in the formation of ergosterol.
Identifier: GO:0070452
Synonyms: positive regulation of ergosterol anabolism; positive regulation of ergosterol biosynthesis; positive regulation of ergosterol formation; positive regulation of ergosterol synthesis; up regulation of ergosterol biosynthetic process; up-regulation of ergosterol biosynthetic process
Parent terms: is a regulation of ergosterol biosynthetic process; is a positive regulation of sterol biosynthetic process; is a positive regulation of alcohol biosynthetic process
Regulates: positively regulates ergosterol biosynthetic process
